Organism: Danio rerio
Source: Gene Ontology annotations
Aspect: cellular component
Evidence codes: IBA biological aspect of ancestor; IEA electronic annotation; ISS sequence or structural similarity

Genes annotated directly (10):
- supt20h: part of, IEA; IBA
- tada1 (transcriptional adaptor 1): part of, IBA; IEA
- eny2 (ENY2 transcription and export complex 2 subunit): part of, IEA; ISS; IBA
- supt3h: part of, IEA
- atxn7l3a (ataxin 7 like 3a): part of, ISS; IBA; IEA
- taf9 (TAF9 RNA polymerase II, TATA box binding protein (TBP)-associated factor): part of, IBA
- atxn7l3b (ataxin 7 like 3b): part of, IBA; IEA
- taf6l (TAF6-like RNA polymerase II, p300/CBP-associated factor (PCAF)-associated factor): part of, IEA
- trrap (transformation/transcription domain-associated protein): part of, IBA
- tada3l (transcriptional adaptor 3 (NGG1 homolog, yeast)-like): part of, IBA

GO term: SAGA complex
A SAGA-type histone acetyltransferase complex that deubiquitinates H2A and/or H2B. This complex is organized into several functional submodules: a structural core including the activator binding module and consisting of ADA1 or a homolog, members of the SPT and TAF protein families as well as promotor recruitment factor TRRAP/TRA1, a histone acetyltransferase (HAT) module consisting of GCN5/KAT2A or PCAF/KAT2B, ADA2, ADA3/NGG1, and SGF29 or homologues thereof, a histone deubiquitinase (DUB) module consisting of ATXN7/SGF73, ATXN7L3/SGF11, ENY2/SUS1 and USP22/UBP8 or homologues thereof, and in some taxa a splicing module consisting of SF3B3 and SF3B5 or homologues thereof (not in fungi). In budding yeast also contains Spt8 which distinguishes it from SAGA-like (SLIK) complex (GO:0046695).
Identifier: GO:0000124
Synonyms: Spt-Ada-Gcn5-acetyltransferase complex
Parent terms: is a SAGA-type complex; is a peptidase complex
